Organism: Candida tropicalis MYA-3404
Source: Gene Ontology annotations
Aspect: biological process
Evidence codes: IEA electronic annotation

Genes annotated directly: acts upstream of or within, IEA (9):
- CEK1 (mitogen-activated serine/threonine-protein kinase)
- CTRG_04392 (ERMES complex Ca(2+)-binding regulatory GTPase)
- HAP2 (Hap2p)
- HAP31 (Hap31p)
- HAP5 (Hap5p)
- MKC1 (mitogen-activated serine/threonine-protein kinase)
- MKK2 (mitogen-activated protein kinase kinase)
- RHB1 (putative GTPase)
- SAC7 (Sac7p)

GO term: regulation of fungal-type cell wall organization
Any process that modulates the rate, frequency or extent of the formation, arrangement of constituent parts, or disassembly of the fungal-type cell wall.
Identifier: GO:0060237
Synonyms: regulation of fungal-type cell wall organisation
Parent terms: is a regulation of cellular component organization; is a regulation of cell wall organization or biogenesis
Regulates: regulates fungal-type cell wall organization
